GO term: methylammonium transmembrane transporter activity
Species: Arabidopsis thaliana
Database: Gene Ontology annotations
Description: Enables directed movement of methylammonium, CH3NH2, from one side of a membrane to the other.
Identifier: GO:0015200
Parent terms: is a amine transmembrane transporter activity
Aspect: molecular function
Evidence codes: IDA direct assay

Genes annotated directly (2):
- DELTA-TIP (delta tonoplast integral protein): enables, IDA PMID:15665250
- TIP2;3 (tonoplast intrinsic protein 2;3): enables, IDA PMID:15665250
